ADP phosphatase activity
Bos taurus, Gene Ontology annotations

Catalysis of the reaction: ADP + H2O = AMP + phosphate + H+.

Identifier: GO:0043262
Synonyms: adenosine-diphosphatase activity
Parent terms: is a nucleoside diphosphate phosphatase activity
Aspect: molecular function
Evidence codes: IEA electronic annotation; ISS sequence or structural similarity

Genes annotated directly (3):
- ADPRM (ADP-ribose/CDP-alcohol diphosphatase, manganese dependent): enables, IEA
- PGP (phosphoglycolate phosphatase): enables, IEA
- SLC25A42 (solute carrier family 25 member 42): enables, IEA

Genes annotated directly: enables, ISS; IEA (4):
- ALPL (alkaline phosphatase, biomineralization associated)
- ENTPD1 (ectonucleoside triphosphate diphosphohydrolase 1)
- ENTPD5 (ectonucleoside triphosphate diphosphohydrolase 5 (inactive))
- ENTPD8 (ectonucleoside triphosphate diphosphohydrolase 8)
